congenital nystagmus
Homo sapiens, Harmonizome dataset DISEASES Text-mining Gene-Disease Association Evidence Scores

A pathologic nystagmus, present at birth, characterized by involuntary, rhythmic eye movements; oscillations are usually horizontal in direction. (Human Disease Ontology, DOID_9649)

Set type: disease
Association: gene-disease associations from automated text-mining of biomedical literature
Measurement: association by text-mining

Genes (59):
FRMD7, GPR143, LMLN, WDPCP, SLC38A8, SLC25A14, PAX6, CNGB3, CNGA3, GNAT2, CCDC28B, OCA2, CASK, TTC21B, HPS6, CABP4, HPS5, SDCCAG8, KCNV2, PDE6C, PAK2, GJC2, ROBO3, MKS1, EZR,
HPS3, TYRP1, RDX, TYR, MSN, STXBP1, OPA3, ATP6V0A2, GCNT2, AHI1, CACNA1F, NYX, ALMS1, ARHGDIA, BBS1, GUCY2D, CHM, NDP, RAC3, RAC1, CRX, GAP43, TBP, BEST1, FKTN,
EPHX1, MC1R, RPE65, CACNA1A, COMP, PPT1, CYCS, MPIG6B, BMP2
